Organism: Homo sapiens
Source: ChEA3 tissue library, colon
Content: genes co-expressed with the factor in samples of this tissue

Co-expressed genes (300):
RNF38, NR3C1, ZNF248, EPS15, MBNL1, KLF9, SLFN5, KLF7, MEIS1, AKAP10, RBPJ, ITPR1, FHIP2A, PRDM2, KCTD7, BEX4, RNF13, AFF1, HSPB7, HLX, ATP2B4, FNBP1, TACC1, ZNF25, DPYD,
ABCA1, STARD13, SPART, RNF111, MAMDC2, PNRC1, CNR1, CEP85L, RCOR3, ITSN2, SESTD1, ARHGEF6, NKAPL, NIBAN1, ADRB2, ADHFE1, DEMA1, GUCY1B1, PJA2, GASK1A, ZDHHC17, LYST, NGF, PTPRM, CLIC4,
HCFC2, CELF2, AKT3, ITPKB, CLIP4, DUSP10, SLC8A1, MARF1, ZEB1, SLIT2, UVRAG, CHRDL1, QKI, SOS1, WDR86, DDR2, RBPMS, CDK17, BACH1, ERN1, SGCE, ATXN7, SETBP1, HDAC4, JAZF1,
PTGIS, HIVEP2, CREBRF, SHOC2, SH3BGR, SH3BGRL, JCAD, MTMR10, EOGT, ZBTB16, LPAR6, CPEB4, RP11-174O3.3, PELI2, ATP10D, FAM120B, FOXO1, HIVEP1, RNF150, MDFIC, MSRB3, HAND2, PPP1R12A, RPS6KC1, HELZ,
CCDC50, RIN2, ITGA4, DOCK10, LNPEP, PROCA1, DENND6A, SYNJ1, RBM14-RBM4, FERMT2, WDR7, CTD-2135J3.4, AC013264.1, LRCH2, ARHGAP31, MEF2C, GIT2, MTERF2, JPH2, TLE4, CORO6, CRTC3, TBC1D9, DAPK1, BNC2,
APH1B, FILIP1L, PBX3, FBXO30, KLHDC8B, RP11-541E12.1, CNOT4, KATNAL1, SPARCL1, PALLD, SLMAP, RAB8B, LDLRAD4, RHOQ, AC069368.3, ZNF528, GPRASP1, C9orf72, SDR42E2, SUPT20HL2, NRP2, RP1-313L4.4, ZEB2, SECISBP2L, TEC,
MBNL2, MPDZ, CCSER2, TNS1, CACNA2D1, TSHZ1, LIX1L, MAB21L2, COL24A1, SCN7A, LIFR, ABHD5, MDGA1, CEP170P1, PRMT9, ULK2, STON1, CDK14, ANK2, DNAAF9, JAK1, PTGER3, FCHSD2, JMY, CSGALNACT2,
PKD2, NCOA3, UTRN, FBXO32, FBXO38, AC037459.4, PPP1R12B, DNAJB4, RIMKLB, TLN1, FAM13B, IRAG1, SATB1, VPS39, P2RY14, PCMTD1, HELQ, ANTXR2, ANGPTL1, RFESD, CLASP1, HIPK3, IL6ST, PABIR1, DSE,
GUCY1A1, PRUNE2, PDE5A, RBMS1, ZBTB4, TMOD2, CRY2, MRC1, AMOTL1, NAP1L5, JMJD1C, RPL37AP1, WWTR1, SVIL, FAT4, WNK1, CYRIA, ARHGEF17, KCNMA1, PHF21A, UST, MGP, PLN, PALM2AKAP2, MYOCD,
C16orf86, HIGD2B, RP11-290H9.2, GNB4, SEC24B, ADCY5, LYSMD3, USP42, DIP2C, EIF4BP9, PDZRN3, PRDM8, BMPR2, RAB30, FHL5, RP11-97C18.1, QRICH1, ZNF134, TNKS2, LPP, RERG, DOCK11, RP11-211G3.2, DENND4A, SPMAP2L,
NHSL2, LRRFIP1, FAR2P3, APC, HAPLN2, VCL, FHL3, MYO5A, SFMBT2, VPS37A, MS4A6A, CEP120, KANSL1L, ARID4A, SORBS1, MAFB, WWC3, RHBDD1, CPED1, HACD4, ITGA9, SASH1, PCDHGC4, LPXN, RP11-211N8.3,
GPC6, RP11-729L2.2, ZNF324B, ARMCX2, DOCK4, TSPYL5, ITGA1, BICRAL, REEP1, KBTBD2, MEDAG, CGGBP1, ZC3H7A, U91328.2, CYB5D2, FOSL2, CRYBG3, MYLK, RELL1, PNPLA8, PMS2P2, ANKRD12, KMT2E, TES, PLXDC2

Transcription factor: MEF2A (myocyte enhancer factor 2A)
